# GATA2 (GATA binding protein 2)

Organism: Homo sapiens
Source: ChEA3 tissue library, upper GI
Content: genes co-expressed with the factor in samples of this tissue

Co-expressed genes (300):
TPSAB1, TPSD1, RP11-51L5.7, TPSB2, DPP9, TBC1D16, EIF4A2, UBAP2, TATDN2P2, UST, IGHD, MGAT5, TMC5, IKZF1, ATP5F1AP2, CASTOR2, SYPL2, TAGLN2P1, RP1-47A17.1, HES7, NOP56, ADCY9, DDX39B, CSKMT, PHB2,
KLF13, DENND11, RACK1, GNL3, CCAR1, AC009487.6, JADE2, ARHGEF37, IL6STP1, CMTM4, SRP68, RPL21, RP5-875O13.7, DKC1, MAGED4, H2AC7, SCAND3, RANBP1, SPATA31H1, NPM1P14, RPL6P27, CTC1, RP11-701H24.9, PBX2P1, RP11-557J10.3,
WBP1, TFCP2L1, BLTP3A, RPL17, TAF1D, UBAP2L, RP11-341D18.5, SPPL2B, IGHV3OR16-13, AC027612.4, LONRF2P2, CTB-187L3.1, NUDT19P5, RP11-259G18.1, ZNF209P, GTF2IP3, RP11-198M15.1, TRIM25, CEACAM3, CTC-429P9.4, FRG1FP, AC005795.1, SYCE1, RPL3, ABC13-47488600E17.1,
BLTP2, TMPRSS6, H4C16, PEBP4, RP13-383K5.4, RP11-497H16.8, HNRNPMP1, NOP58, DPH3P1, AL135787.1, ALPK3, SLC2A3P1, SNHG32, CH17-385C13.2, CH17-60O17.7, SLC25A1P5, C19orf48P, NOP53, ZNF75A, RP11-345J4.3, VSIG8, ADAM8, TRO, TMEM107, CTD-2370N5.3,
CCDC85C, TBC1D13, MEPCE, CIBAR1P1, TNFRSF17, RPL23A, RABGGTB, IFNLR1, RP11-10G12.2, PSD4, PDXK, FOXK1, KLHL11, FEM1B, NDUFS7, INSL3, SIAE, IGHV3-23, EPAS1, CDC5L, VMP1, AAK1, TMEM217, MCM9, SGK1,
GFI1, UQCRFS1P1, SETP5, DNAJC5, SSTR1, DNASE1L2, ADCY3, LLGL1, EIF4A1, SIGLEC1, ZGPAT, SACK1F, RP3-468K18.7, AKAP5, DGCR8, H4C5, GDF9, C2orf42, IGKV1-9, ZC3HAV1, HIGD1A, COX7C, GAS2L1, CSNK2A3, PLXNA1,
ZC3H4, F5, EEF1A1P5, TPM3P6, UNC5B, CCNL1, RAB11FIP4, EWSR1, EEF1A1P11, PROCA1, RPRD2, ASB1, TMEM94, C2CD4B, PDILT, NCR3LG1, RPL4, STAG3L1, MCTP1, MICOS10-NBL1, HIPK2, SLC45A3, C22orf23, MAPK13, AMER1,
GRAMD4, TMEM87B, RUBCN, KLF15, TM2D1, AC003002.4, RP11-152F13.13, RTL1, FSD2, CHRDL2, ASAP2, KREMEN1, RBMX, HERC3, TNFSF13B, ARAP1, ELAPOR1, ZMYND19, SBF1, H2BP1, SLC5A5, ADAM15, CTD-3105H18.16, CASZ1, GDF7,
ADRB2, KLHL36, MGAT3, MAST1, RIN2, MYRIP, MRPL37P1, TMEM86B, UBASH3A, AC010522.1, RP11-887P2.3, UBE4B, ASCL4, IL13RA1, TGFBRAP1, MAPK9, PDIA3P1, ZMYM2, MAVS, CTA-313A17.3, RDH12, INSIG1, HS6ST1P1, AC069368.3, CNTF,
NPFFR1, ITGAL, IMPDH1P10, DAB2IP, TP53TG3C, ZSCAN20, RP11-473P24.2, RP11-428P16.2, EIF4EBP2, NLRP10, DDX11L2, RPL12P9, AL022578.1, TMEM97P1, RSL24D1P1, CCR9, HMGB3P31, SNX18P14, AL772307.1, RP11-460N20.4, HAUS6P3, LDHAP2, TMEM181, EXOSC3P1, RP11-343C2.10,
CIAPIN1, AGGF1P3, FHP1, ARPC3P1, ETDB, WFDC11, AL513122.1, RP11-452D2.1, XPO6P1, TMEM267, UNC119B, DCAF13P3, DDX43P1, ZNF75BP, ATP8B4, SLA, SLC25A15, C6orf132, KLRC4, ZHX3, LCN10, RP11-368J22.2, SLC22A13, KLHL25, SYNPO,
ARRB1, COX20P1, MGAT4B, ACTG1P12, ABHD17C, AC007041.2, RPS6KA2, ELK4, DAXX, SMPD1, XYLT1, TNPO1P3, MAPKAPK2, RPL7P46, MICALL1, IRF2BP1, MFSD1, ENPP7P11, SLC9A5, ZCCHC14, CLDN20, MOB3A, KMT2D, USP54, ARPC4-TTLL3
